mitogen-activated protein kinase kinase binding
Mus musculus, Gene Ontology annotations

Binding to a mitogen-activated protein kinase kinase, a protein that can phosphorylate a MAP kinase.

Identifier: GO:0031434
Synonyms: MAPKK binding
Parent terms: is a protein kinase binding
Aspect: molecular function
Evidence codes: IBA biological aspect of ancestor; IDA direct assay; IEA electronic annotation; IPI physical interaction; ISO sequence orthology

Genes annotated directly (13):
- Ace (angiotensin I converting enzyme): enables, IEA; ISO
- Arrb1 (arrestin, beta 1): enables, IDA PMID:19915011
- Dab2ip (disabled 2 interacting protein): enables, IEA; ISO
- Dusp19 (dual specificity phosphatase 19): enables, IPI with Map2k7 PMID:11959862
- Igbp1 (immunoglobulin (CD79A) binding protein 1): enables, IPI with Map2k3 PMID:17438131
- Ksr1 (kinase suppressor of ras 1): enables, IPI with UniProtKB:P36507 PMID:10409742; IPI with UniProtKB:Q02750 PMID:10409742; ISO; IEA
- Ksr2 (kinase suppressor of ras 2): enables, IDA PMID:19560418; IEA
- Mapk8ip1 (mitogen-activated protein kinase 8 interacting protein 1): enables, ISO; IEA
- Mapk8ip3 (mitogen-activated protein kinase 8 interacting protein 3): enables, IPI with Map2k4 PMID:10523642; ISO; IEA
- Taok2 (TAO kinase 2): enables, IEA; ISO
- Trib1 (tribbles pseudokinase 1): enables, IBA; IEA; ISO
- Trib2 (tribbles pseudokinase 2): enables, IBA
- Trib3 (tribbles pseudokinase 3): enables, IBA

Genes annotated directly: enables, ISO (7):
- Map3k11 (mitogen-activated protein kinase kinase kinase 11)
- Nos1ap (nitric oxide synthase 1 (neuronal) adaptor protein)
- Braf (B-Raf proto-oncogene, serine/threonine kinase)
- Pin1rt1 (peptidyl-prolyl cis/trans isomerase, NIMA-interacting 1, retrogene 1)
- Pin1 (peptidyl-prolyl cis/trans isomerase, NIMA-interacting 1)
- Raf1 (Raf1 proto-oncogene, serine/threonine kinase)
- Map3k1 (mitogen-activated protein kinase kinase kinase 1)
